# BMS-066

Organism: Homo sapiens
Source: Probes & Drugs

Targets (9):
- CHUK (component of inhibitor of nuclear factor kappa B kinase complex): biochemical pActivity 5.3
- CYP2C9 (cytochrome P450 family 2 subfamily C member 9): biochemical pActivity 4.6
- EPHA1 (EPH receptor A1): biochemical pActivity 6.16
- EPHB1 (EPH receptor B1): biochemical pActivity 5.96
- FLT4 (fms related receptor tyrosine kinase 4): biochemical pActivity 6.44
- IKBKB (inhibitor of nuclear factor kappa B kinase subunit beta): biochemical pActivity 8.05
- KDR (kinase insert domain receptor): biochemical pActivity 5.83
- PTK6 (protein tyrosine kinase 6): biochemical pActivity 6.51
- RET (ret proto-oncogene): biochemical pActivity 6.21
